Diethylstilbestrol
Homo sapiens, Enrichr library IDG Drug Targets 2022

Set type: protein targets of a drug or compound
Resource: https://drugcentral.org/

Genes (44):
ACHE ADORA1 ADORA2A ADORA3 ADRA1A ADRA1D ADRA2A ADRA2B ADRA2C ADRB1 ALOX15 AR AVPR1A CHRM1 CHRM3 CYSLTR1 DRD1 DRD2 DRD3 ESR1 ESR2 ESRRA ESRRB ESRRG FYN
GALE HTR2A HTR2B HTR2C HTR6 MAPK14 NR1I2 NR3C1 OPRD1 OPRK1 OPRM1 PGR PTGS1 SLC28A1 SLC6A2 SLC6A3 SLC6A4 TACR2 TBXAS1
